CALU1 LUNG TenPx23
Homo sapiens, Enrichr library CCLE Proteomics 2020

Set type: proteins with high abundance in a cell line or tissue by mass spectrometry
Resource: https://portals.broadinstitute.org/ccle

Genes (513):
AAK1, AAMDC, AASDH, ACBD6, ACOT7, ACTN3, ACTR1A, ACTR3, ADAMTS1, ADGRE5, ADGRF5, ADH5, ADI1, ADIRF, ADISSP, ADK, ADPRS, AFF3, AFG2A, AHCYL1, AHCYL2, AHNAK, AJUBA, AK5, AK6,
ALPK3, AMN1, AMOTL2, ANKRD13A, ANKRD13D, ANKRD28, ANXA1, ANXA2, ANXA3, ANXA5, ANXA7, AOC1, AP3S1, AP4S1, APBB2, APPL2, ARAF, ARF6, ARFIP2, ARHGAP10, ARHGAP17, ARHGAP29, ARHGDIA, ARL2, ARL3,
ARPC1A, ASAP2, ATG101, ATG12, ATG16L1, ATG3, ATG4B, ATG5, ATIC, AXL, BAG5, BANK1, BCAT1, BIN3, BRCC3, C11orf68, C16orf54, C19orf33, C2CD5, CALCOCO1, CAMK1D, CAP1, CAP2, CAPN2, CAPNS1,
CAPS, CASP4, CASP5, CAV1, CAVIN2, CC2D1A, CCDC66, CCDC91, CCN1, CCNA1, CCNB3, CD151, CD274, CD59, CDA, CDC42, CDH2, CDH24, CDH4, CDK16, CDKL5, CDKN1B, CEP250, CFL2, CHM,
CHMP3, CHMP6, CLIC1, CLIC3, CLIC4, CLIP1, COMMD1, COMMD10, COMMD4, COMMD8, COPS3, COPS4, COPS5, COPS6, COPZ1, CORO2B, CPA4, CPEB2, CPEB3, CPEB4, CPNE1, CPPED1, CRADD, CRBN, CRH,
CRMP1, CSF1, CSRP1, CSRP3, CTBP1, CTPS1, CYP3A4, CYTL1, DAP, DARS1, DCAF11, DCAF8L2, DCTN1, DCTN3, DCTN5, DDAH1, DDX25, DHPS, DNM1L, DNM2, DPP9, DPYD, DPYSL2, DPYSL3, DRAP1,
DTD1, DTYMK, DVL1, DXO, DYNC1I2, DYNC1LI1, DYNLRB1, DYNLT3, ECE1, ECI2, EEF1A1, EEF1A1P5, EFEMP1, EFHD2, EHD1, EHD3, EHD4, EIF2S1, EIF5, EIF6, ENO1, EPHA7, EPHB2, EPS8, EPS8L2,
ERBIN, ERRFI1, ETF1, EVA1A, EVI5L, EXOC3L4, EZR, FAM114A1, FAM114A2, FARSB, FCHO2, FCHSD1, FEM1A, FILIP1L, FLNC, FN3KRP, FSCN1, FSTL3, FTSJ1, FYN, GALE, GAPDH, GARS1, GAS6, GATA1,
GCFC2, GDI1, GET3, GIPC1, GLTP, GMPPB, GMPR2, GNA11, GNPDA2, GOLGA4, GOLT1B, GPATCH3, GPC6, GPN1, GPX4, GRTP1, GSDME, HARS1, HEBP1, HECW1, HOMER3, HOOK3, HOXC8, HPRT1, HSP90AA1,
HSPBP1, HYI, IAH1, IGBP1, IGFBP7, ILK, IRAK3, ITFG2, KIF3A, KIF3C, KIF5B, KLC2, KLC4, KPNA1, KPNA4, KPNA6, KPTN, KYAT1, L3HYPDH, LANCL1, LANCL2, LARP6, LCMT1, LOXL1, LRRCC1,
LRRFIP2, LRTM3, MAGEB4, MALT1, MAMDC2, MAP1B, MAP2K1, MAP2K2, MAP3K2, MAP3K20, MAP3K3, MAP3K7, MAPK8, MAPRE1, MATN2, MBOAT2, MCTS1, ME1, MEAK7, MELTF, MGLL, MMP13, MOCS2, MPL, MRI1,
MSRB3, MTURN, MVP, MXRA8, NAA80, NANP, NANS, NAV3, NCEH1, NDE1, NDEL1, NECAP2, NEDD1, NEGR1, NEK7, NFIC, NHERF2, NHLRC2, NIBAN1, NIBAN2, NIF3L1, NME7, NRBP1, NRGN, NRK,
NRP1, NSFL1C, NT5E, NTAN1, NUDCD3, NXN, OLA1, OSBPL3, OSBPL6, OTUB1, OTULIN, PAEP, PAFAH1B1, PAICS, PANK1, PANK2, PARVA, PARVB, PAWR, PAX3, PBLD, PCDHGA11, PCOLCE, PCYT2, PDCD6IP,
PDCL, PDE2A, PDE6C, PDE6D, PEA15, PEAR1, PEF1, PELO, PGM3, PGRMC2, PIWIL2, PKD1, PKLR, PKM, PLCD1, PLCZ1, PLIN3, PLPP3, PLPPR3, PLS3, PM20D2, PMAIP1, PMVK, PNMA2, PNPLA2,
PPP1CA, PPP1R12A, PPP1R15A, PPP1R3G, PPP1R7, PPP2CA, PPP2R3A, PPP2R3C, PPP3CA, PRAM1, PRDX6, PRPS1, PRPS2, PRRT3, PRSS12, PRSS56, PRSS57, PSG6, PSMC2, PSMC5, PSMD10, PSMD5, PSMF1, PTGIS, PTGR1,
PTPRM, PXN, QNG1, RAB11FIP5, RAB5A, RABEP2, RAN, RANBP3, RAPH1, RBBP9, RBIS, RECQL, RELCH, REPS2, RETREG2, REXO2, RFLNA, RHOC, RIC8A, RIC8B, RIOK3, ROCK1, ROR1, RPTOR, RRN3,
RWDD1, S100A3, SAMD9L, SAXO6, SBDS, SCRN2, SDC1, SEC13, SEMA7A, SEPTIN10, SEPTIN11, SEPTIN2, SERPINE1, SH2B1, SH3BGRL3, SHC4, SLC9A6, SMAD3, SMAD4, SMS, SNX21, SNX24, SNX33, SNX6, SOWAHC,
SOX7, SPATS2, SPRYD3, SPTAN1, ST7, STC2, STK11, STK39, STRN3, STX2, STXBP6, TBC1D13, TBC1D15, TBC1D20, TCP11L1, TEF, TFG, TFPI, TGIF1, THOP1, TICAM1, TLN2, TMEFF1, TMOD3, TNIP3,
TNPO1, TPD52L2, TPRG1L, TRADD, TRAPPC13, TRAPPC2, TRAPPC6B, TRHDE, TRIM23, TRIM26, TRIP10, TRNT1, TRPC4AP, TSNAX, TTC9C, TTL, TTPAL, TUBA1B, TUBA1C, TUBB, TUBB1, TUBB2A, TUBB3, TUBB4B, TUBB6,
TUBGCP5, TXNL4A, TXNRD1, TYW5, UAP1, UBA1, UBA3, UBA6, UBE2E2, UBE2K, UBE2Z, UBE3B, UEVLD, UPF1, USP14, VAMP2, VPS13B, VTA1, WDR1, WDR11, WDR13, WDR44, WDR45, WNT7A, YES1,
YJU2B, YWHAB, YWHAE, YWHAH, YWHAQ, ZFP36L1, ZGRF1, ZMIZ2, ZNF185, ZNF408, ZNF446, ZNG1B, ZNRD2
